Organism: Homo sapiens
Source: Alliance of Genome Resources disease annotations
Evidence codes: IAGP association of genotype and phenotype; IEA electronic annotation

Associated genes (2):
- STT3A (STT3 oligosaccharyltransferase complex catalytic subunit A): implicated via orthology, IEA based on STT3 (Sce) | implicated, IAGP
- STT3B (STT3 oligosaccharyltransferase complex catalytic subunit B): implicated via orthology, IEA based on STT3 (Sce)

Disease: congenital disorder of glycosylation Iw
A congenital disorder of glycosylation I that is characterized by developmental delay, intellectual disability, failure to thrive, hypotonia and seizures and has material basis in homozygous mutation in the STT3A gene on chromosome 11q24.
Identifier: DOID:0080572
Synonyms: CDG1W; CDG Iw; CDGIw; CDG syndrome type Iw; congenital disorder of glycosylation 1w; congenital disorder of glycosylation type 1W
Parent terms: is a congenital disorder of glycosylation type I; is a autosomal recessive disease
